regulation of presynaptic dense core granule exocytosis
Sus scrofa, Gene Ontology annotations

Any process that modulates the frequency, rate or extent of presynaptic dense core granule exocytosis.

Identifier: GO:0099161
Synonyms: regulation of presynaptic dense core vesicle exocytosis
Parent terms: is a presynaptic modulation of chemical synaptic transmission; is a regulation of calcium ion-dependent exocytosis of neurotransmitter; is a regulation of dense core granule exocytosis
Regulates: regulates presynaptic dense core vesicle exocytosis
Aspect: biological process
Evidence codes: IEA electronic annotation

Genes annotated directly (1):
- RAB3A (RAB3A, member RAS oncogene family): involved in, IEA
